Familial Horizontal Gaze Palsy with Progressive Scoliosis, 2
Homo sapiens, Rat Genome Database disease ontology annotations

HGPPS2 is caused by homozygous mutation in the DCC gene on chromosome 18q21. (OMIM)

Identifier: DOID:9001668
Synonyms: GAZE PALSY, FAMILIAL HORIZONTAL, WITH PROGRESSIVE SCOLIOSIS 2, WITH IMPAIRED INTELLECTUAL DEVELOPMENT; HGPPS2
Parent terms: is a Familial Horizontal Gaze Palsy with Progressive Scoliosis
Evidence codes: IAGP association of genotype and phenotype

Genes annotated directly (1):
- DCC (DCC netrin 1 receptor): IAGP from OMIM; IAGP from ClinVar PMID:25741868; IAGP from ClinVar PMID:28250456
